Relations of Homo sapiens QPCT in curated interaction databases, through Pathway Commons

QPCT interacts with AGRN (BioGRID) [PMID 29872149]; ARAF (BioGRID) [PMID 29777862]; ARIH2 (BioGRID) [PMID 31253590]; CAND1 (IntAct/BioGRID) [PMID 21145461]; CFTR (IntAct/BioGRID) [PMID 26618866]; CMBL (BioGRID) [PMID 24981860]; COPS5 (IntAct/BioGRID) [PMID 21145461]; CUL1 (IntAct/BioGRID) [PMID 21145461]; CUL2 (IntAct/BioGRID) [PMID 21145461]; CUL3 (IntAct/BioGRID) [PMID 21145461]; CUL4A (IntAct/BioGRID) [PMID 21145461]; CUL4B (IntAct/BioGRID) [PMID 21145461]; CUL5 (IntAct/BioGRID) [PMID 21145461]; DCUN1D1 (IntAct/BioGRID) [PMID 21145461]; DDX39A (BioGRID) [PMID 32393512]; DHRS4 (IntAct/BioGRID) [PMID 26186194, 28514442, 33961781]; ELP3 (IntAct/BioGRID) [PMID 26186194, 28514442, 33961781]; FGR (IntAct/BioGRID) [PMID 31980649]; FRAS1 (BioGRID) [PMID 26186194, 33961781]; FZR1 (BioGRID) [PMID 33306668]; GABARAPL1 (IntAct) [PMID 20562859]; HBP1 (BioGRID) [PMID 29911972]; HRAS (BioGRID) [PMID 31534544]; INS (BioGRID) [PMID 32457219]; KMT5C (IntAct/BioGRID) [PMID 24981860].
QPCT interacts with MED20 (IntAct/BioGRID) [PMID 25281560]; MED23 (IntAct/BioGRID) [PMID 25281560]; MED4 (IntAct/BioGRID) [PMID 25281560]; MFAP1 (BioGRID) [PMID 24981860]; MYC (BIND) [PMID 12808131]; NAP1L5 (BioGRID) [PMID 24981860]; NEDD8 (IntAct/BioGRID) [PMID 21145461]; NEK4 (IntAct/BioGRID) [PMID 25798074]; NUBP1 (IntAct/BioGRID) [PMID 26186194, 28514442, 33961781]; NUBP2 (IntAct/BioGRID) [PMID 26186194, 28514442, 33961781]; RMND5A (BioGRID) [PMID 29911972]; SNAI1 (BioGRID) [PMID 29331416]; STK38L (BioGRID) [PMID 24981860]; UBAP2 (BioGRID) [PMID 26186194]; UBB (BioGRID) [PMID 24981860]; UBQLN2 (IntAct/BioGRID) [PMID 32296183]; ZRANB1 (BioGRID) [PMID 35944360].